Transcription factor: Mrtfa (myocardin related transcription factor A)
Species: Mus musculus
Database: TFLink, small-scale evidence

Targets (4):
- Edn1 (endothelin 1): inferred by curator [TRRUST]; PMID 25446178, 29087512
- Id3 (inhibitor of DNA binding 3): inferred by curator [TRRUST]; PMID 29087512, 18477564
- Srf (serum response factor): inferred by curator [TRRUST]; PMID 29087512, 14565952
- Tagln (transgelin): inferred by curator [TRRUST]; PMID 14970199, 29087512
